Organism: Macaca mulatta
Source: Gene Ontology annotations
Aspect: molecular function
Evidence codes: IEA electronic annotation

Genes annotated directly: enables, IEA (4):
NCAPG2, L3MBTL2, NCAPD3, MBTD1

GO term: histone H4K20me1 reader activity
A histone reader that recognizes a histone H4 monomethylated at lysine 20.
Identifier: GO:0140117
Parent terms: is a histone H4 reader activity
